GO term: heart looping
Species: Xenopus tropicalis
Database: Gene Ontology annotations
Description: The tube morphogenesis process in which the primitive heart tube loops asymmetrically. This looping brings the primitive heart chambers into alignment preceding their future integration. Heart looping begins with dextral-looping and ends when the main regional divisions of the mature heart and primordium of the great arterial trunks become established preceding septation.
Identifier: GO:0001947
Synonyms: cardiac looping
Parent terms: is a embryonic heart tube morphogenesis; part of determination of heart left/right asymmetry
Aspect: biological process
Evidence codes: IBA biological aspect of ancestor; IEA electronic annotation; IMP mutant phenotype; ISS sequence or structural similarity

Genes annotated directly (7):
- foxn4 (forkhead box N4): acts upstream of or within, IEA
- setdb2 (SET domain bifurcated 2): acts upstream of or within, ISS
- ccdc40 (coiled-coil domain 40 molecular ruler complex subunit): involved in, IBA
- LOC108648942: involved in, IBA
- ctnnd1 (catenin delta 1): acts upstream of or within, IMP (part of heart development) PMID:32196547
- LOC101731483: involved in, IBA
- cemip2 (cell migration inducing hyaluronidase 2): acts upstream of or within, IEA
